Organism: Drosophila melanogaster
Source: FlyBase phenotype annotations (phenotypic class, or the anatomical structure affected)

Genes whose perturbation gives this phenotype (1):
- Fer3 (48 related 3): Fer3<FRT.stop.2A-lexA> (embryonic stage) PMID:41122815

Further genes annotated to more specific terms (24):
- Ank2 (Ankyrin 2)
- cas (castor)
- Cph (Chronophage)
- CycA (Cyclin A)
- DAAM (Dishevelled Associated Activator of Morphogenesis)
- Delta (delta)
- Dr (Drop)
- Fas2 (Fasciclin 2)
- futsch (futsch)
- gsb (gooseberry)
- gsb-n (gooseberry-neuro)
- hb (hunchback)
- insc (inscuteable)
- Kr (Kruppel)
- mam (mastermind)
- N (Notch)
- numb (numb)
- prd (paired)
- pros (prospero)
- Rca1 (Regulator of cyclin A1)
- SoxN (SoxNeuro)
- spdo (sanpodo)
- Su(H) (Suppressor of Hairless)
- vnd (ventral nervous system defective)

Phenotype: NB7-1 lineage neuron
Any neuron that develops from neuroblast NB7-1 at any stage of life.
Identifier: FBbt:00048944
Synonyms: lineage 3 neuron; NB7-1 lineage neuron
Parent terms: is a ectodermal derivative; is a CNS neuron
Child terms with annotated genes: NB7-1 lineage primary neuron (24)
